Childhood Acute Myelomonocytic Leukemia
Homo sapiens, DisGeNET, all sources

UMLS: C0279644
Class: Neoplastic Process

Score 0.1 to 0.3 (1):
- FANCB (FA complementation group B)

Score below 0.1, mostly text-mined (27):
KMT2A, RUNX1, MYH11, CBFB, ABL1, ALK, ATM, BCR, CSF3, ETS1, EVPL, FLNA, FN1, MYB, NRAS, PDK1, PTPN11, RANBP2, TFRC, TH, KAT6A, ADIPOQ, PRG4, NCOA2, SEPTIN9,
MLLT11, DERL1
